positive regulation of proteasomal protein catabolic process (GO:1901800)
Drosophila melanogaster, FlyEnrichr library GO Biological Process 2018

Set type: genes annotated to a Gene Ontology biological process

Genes (26):
Apc2, ari-1, ari-2, Axn, CG12362, CG32369, CG33144, CG44271, CG8405, CkIalpha, Cul1, dco, gcl, park, PI31, Pomp, Roc1a, sgg, SkpA, slmb, TER94, trbl, Ubc6, Ufd1, Usp2,
wds
